Organism: Homo sapiens
Source: Harmonizome dataset Biocarta Pathways
Set type: pathway
Association: protein-pathway associations from curated pathways
Measurement: association by literature curation

Genes (16):
- ARPC1B (actin related protein 2/3 complex subunit 1B)
- CDC42 (cell division cycle 42)
- PSMA7 (proteasome 20S subunit alpha 7)
- ACTR3 (actin related protein 3)
- NCKAP1 (NCK associated protein 1)
- ABL2 (ABL proto-oncogene 2, non-receptor tyrosine kinase)
- WASF2 (WASP family member 2)
- RAC1 (Rac family small GTPase 1)
- ACTR2 (actin related protein 2)
- ARPC1A (actin related protein 2/3 complex subunit 1A)
- ARPC4 (actin related protein 2/3 complex subunit 4)
- ARPC3 (actin related protein 2/3 complex subunit 3)
- PIR (pirin)
- WASL (WASP like actin nucleation promoting factor)
- NCK1 (NCK adaptor protein 1)
- ARPC2 (actin related protein 2/3 complex subunit 2)

Gene set: y branching of actin filaments
Link: http://cgap.nci.nih.gov/Pathways/BioCarta/h_actinYPathway
